GO term: protein autoubiquitination
Species: Dictyostelium discoideum
Database: Gene Ontology annotations
Description: The ubiquitination by a protein of one or more of its own amino acid residues, or residues on an identical protein. Ubiquitination occurs on the lysine residue by formation of an isopeptide crosslink.
Identifier: GO:0051865
Synonyms: protein auto-ubiquitination; protein auto-ubiquitinylation; protein autoubiquitinylation; protein self-ubiquitination; protein self-ubiquitinylation
Parent terms: is a protein ubiquitination
Aspect: biological process
Evidence codes: IBA biological aspect of ancestor

Genes annotated directly (3):
- DDB_G0273381 (hypothetical protein): involved in, IBA
- DDB_G0291612 (hypothetical protein): involved in, IBA
- DDB_G0273643 (hypothetical protein): involved in, IBA
